Set: Sunitinib
Species: Homo sapiens
Database: Harmonizome dataset DrugBank Drug Targets
Description: A pyrrole that has formula C22H27FN4O2. (Chemical Entities of Biological Interest Ontology, CHEBI_38940)
Link: http://www.drugbank.ca/drugs/DB01268
Set type: drug
Association: protein-drug associations by manual literature curation
Measurement: association by literature curation

Genes (12):
PDGFRB, KIT, ABCC4, CSF1R, CYP3A7, PDGFRA, ABCC2, FLT3, KDR, FLT1, FLT4, ABCG2
